mmu-miR-6979-3p
Mus musculus, DIANA-TarBase v9

Targets supported by HITS-CLIP (1):
- Peg3 (paternally expressed 3)
